Organism: Homo sapiens
Source: TFLink, small- and large-scale evidence (part 2 of 2)

Targets, continued:
MRPS25, MRPS27, MRPS28, MRPS30, MRPS31, MRPS33, MRPS34, MRRF, MRS2, MRTFA, MRTFB, MS4A13, MS4A15, MS4A18, MS4A6E, MSANTD1, MSC, MSH2, MSH4, MSH5, MSH6, MSI2, MSL2, MSL3, MSLNL,
MSMP, MST1, MT1E, MT1F, MTA1, MTAP, MTBP, MTCH1, MTCH2, MTCL1, MTCL2, MTDH, MTERF1, MTERF2, MTERF3, MTF1, MTF2, MTFP1, MTFR1, MTFR1L, MTG1, MTHFD1, MTHFD1L, MTHFSD, MTIF2,
MTIF3, MTMR10, MTMR4, MTMR9, MTNAP1, MTO1, MTOR, MTPAP, MTPN, MTRES1, MTRR, MTSS1, MTTP, MTUS1, MTUS2, MUC1, MUC5B, MUCL1, MUS81, MUTYH, MVD, MVK, MVP, MX2, MXD1,
MXI1, MYADM, MYBBP1A, MYC, MYCBP, MYCBP2, MYCBPAP, MYCL, MYCN, MYEF2, MYEOV, MYG1, MYH9, MYL4, MYL5, MYL6, MYLIP, MYLK, MYO15B, MYO18A, MYO19, MYO1A, MYO1B, MYO1C, MYO1D,
MYO1H, MYO5B, MYO7A, MYO9A, MYO9B, MYOF, MYOM2, MYOM3, MYOZ3, MYPOP, MYRF, MYSM1, MYT1L, MZB1, MZF1, MZT1, MZT2A, MZT2B, N4BP2, N4BP2L2, NAA16, NAA20, NAA25, NAA30, NAA38,
NAAA, NABP2, NACAD, NADK2, NADSYN1, NAE1, NAF1, NAGK, NANS, NAP1L1, NAP1L5, NAPA, NAPB, NAPG, NAPRT, NARF, NARS2, NAT1, NBAS, NBEAL1, NBN, NBPF15, NBPF3, NBPF9, NBR1,
NCALD, NCAPD3, NCAPG, NCAPG2, NCAPH2, NCBP1, NCBP2, NCBP2AS2, NCBP2L, NCBP3, NCEH1, NCF4, NCKAP1, NCKAP1L, NCKIPSD, NCMAP, NCOA2, NCOA4, NCOA5, NCOR1, NCOR2, NCR2, NCR3, NDC80, NDE1,
NDEL1, NDFIP2, NDRG1, NDRG2, NDRG4, NDST3, NDUFA11, NDUFA12, NDUFA2, NDUFA3, NDUFA5, NDUFA6, NDUFA7, NDUFA8, NDUFAB1, NDUFAF1, NDUFAF3, NDUFAF4, NDUFAF5, NDUFAF6, NDUFB10, NDUFB3, NDUFB4, NDUFB7, NDUFB9,
NDUFC1, NDUFC2, NDUFC2-KCTD14, NDUFS2, NDUFS3, NDUFS6, NDUFS7, NDUFV1, NDUFV2, NDUFV3, NECAB2, NECAP2, NECTIN1, NECTIN2, NEDD4, NEDD4L, NEIL1, NEIL3, NEK1, NEK5, NEK7, NEK8, NELFA, NEMF, NES,
NETO2, NEU2, NEURL2, NEURL3, NEURL4, NEXN, NF1, NFAT5, NFATC3, NFATC4, NFE2L1, NFE2L2, NFIA, NFIB, NFIX, NFKB1, NFKB2, NFKBIA, NFKBID, NFKBIE, NFKBIL1, NFS1, NFU1, NFX1, NFYA,
NFYC, NGDN, NGFR, NGLY1, NHLRC1, NHSL3, NIBAN2, NIBAN3, NICN1, NICOL1, NIFK, NIN, NINJ2, NIP7, NIPA2, NIPAL1, NIPAL3, NIPBL, NKAIN4, NKAP, NKD1, NKD2, NKIRAS1, NKIRAS2, NKPD1,
NKRF, NKTR, NKX2-1, NLE1, NLGN1, NLRC4, NLRP12, NLRP4, NLRX1, NME1, NME2, NME4, NME9, NMNAT1, NMRAL1, NMT1, NMT2, NMU, NMUR1, NNMT, NOB1, NOC3L, NOL11, NOL12, NOL3,
NOL4, NOL4L, NOL7, NOL9, NOM1, NOMO1, NONO, NOP10, NOP16, NOP2, NOPCHAP1, NOS1, NOS3, NOTCH4, NOTUM, NOX4, NOX5, NOXA1, NPAS1, NPAT, NPC1, NPDC1, NPFFR1, NPL, NPLOC4,
NPM1, NPPC, NPR1, NPR3, NPRL2, NPRL3, NPTN, NPTX1, NPY1R, NQO2, NR1D1, NR1D2, NR1H3, NR1I2, NR2C1, NR2E1, NR2F1, NR2F6, NR3C1, NR4A1, NR4A2, NR6A1, NRBP1, NRDE2, NRG1,
NRG2, NRG4, NRN1, NRN1L, NRP2, NRSN2, NRTN, NRXN1, NRXN2, NRXN3, NSA2, NSD3, NSFL1C, NSG1, NSG2, NSMCE2, NSMCE3, NSMCE4A, NSRP1, NSUN2, NSUN4, NSUN5, NSUN6, NT5C, NT5C1A,
NT5C2, NT5C3A, NT5DC4, NTAN1, NTAQ1, NTF3, NTN1, NTNG1, NTRK1, NTRK2, NUB1, NUBP1, NUDC, NUDCD2, NUDCD3, NUDT1, NUDT17, NUDT22, NUDT3, NUDT7, NUDT8, NUDT9, NUF2, NUMA1, NUP153,
NUP160, NUP188, NUP205, NUP214, NUP35, NUP43, NUP50, NUP58, NUP62, NUP98, NUS1, NUSAP1, NUTM1, NWD2, NXF1, NXNL2, NXPH1, NXPH3, NXT1, NYAP1, NYNRIN, OARD1, OAT, OAZ2, OAZ3,
OBI1, OBSCN-AS1, OBSL1, OCEL1, OCIAD2, OCRL, ODAD1, ODAD3, ODAD4, ODC1, ODF2L, ODR4, OGDH, OGFOD2, OGT, OLFM1, OLFM2, OLFML2B, OLFML3, OMA1, ONECUT1, OPA1, OPA3, OPTN, OR12D3,
OR2B11, OR7G3, ORAI1, ORC2, ORC5, ORC6, ORMDL1, OS9, OSBP2, OSBPL10, OSBPL3, OSBPL7, OSCAR, OSER1, OSGEPL1, OSGIN1, OSR1, OSTC, OSTM1, OTOA, OTOP2, OTUB1, OTUD3, OTUD4, OTUD5,
OTUD7A, OTULIN, OVCA2, OVGP1, OXA1L, OXCT1, OXR1, OXSM, OXSR1, OXTR, P2RX4, P2RX5, P2RY1, P2RY2, P2RY8, P3H1, P3H2, P3H4, P4HA1, P4HTM, PAAT, PABIR1, PABIR2, PABIR3, PABPC1,
PABPC4, PACC1, PACRGL, PACSIN3, PADI2, PAFAH1B2, PAFAH1B3, PAFAH2, PAGE5, PAICS, PAIP1, PAIP2, PAK1, PAK6, PALB2, PALD1, PALLD, PALM, PALM2AKAP2, PALM3, PAM16, PAN2, PAN3, PANK2, PANK3,
PANO1, PAOX, PAPLN, PAPOLA, PAQR4, PARD6A, PARD6B, PARG, PARK7, PARL, PARM1, PARP1, PARP10, PARP3, PARP6, PARVB, PASK, PATL2, PATZ1, PAWR, PAX5, PAXBP1, PBLD, PBRM1, PBX1,
PBX2, PCARE, PCBD2, PCBP1, PCBP2, PCBP4, PCCA, PCCB, PCDH1, PCDH10, PCDH15, PCDH8, PCDHA1, PCDHA10, PCDHA13, PCDHA3, PCDHA4, PCDHA6, PCDHA7, PCDHA8, PCDHB10, PCDHB11, PCDHB12, PCDHB13, PCDHB14,
PCDHB15, PCDHB16, PCDHB2, PCDHB3, PCDHB4, PCDHB5, PCDHB6, PCDHB7, PCDHB8, PCDHB9, PCDHGA1, PCDHGA10, PCDHGA11, PCDHGA12, PCDHGA2, PCDHGA3, PCDHGA4, PCDHGA6, PCDHGA7, PCDHGA8, PCDHGA9, PCDHGB1, PCDHGB2, PCDHGB3, PCDHGB4,
PCDHGB5, PCDHGB6, PCDHGB7, PCDHGC3, PCED1B, PCGF1, PCGF3, PCID2, PCIF1, PCLAF, PCM1, PCMTD2, PCNA, PCNP, PCNX1, PCNX3, PCNX4, PCP4, PCSK7, PCTP, PCYT2, PDCD11, PDCD2L, PDCD4, PDCL,
PDE11A, PDE2A, PDE3B, PDE4A, PDE5A, PDE6D, PDE7B, PDE9A, PDGFB, PDGFC, PDGFRA, PDGFRB, PDGFRL, PDIA3, PDIA5, PDIA6, PDK2, PDLIM2, PDRG1, PDS5A, PDS5B, PDSS2, PDXDC1, PDXK, PDZD11,
PDZD2, PDZD7, PDZD9, PEAK1, PEBP1, PECAM1, PEF1, PEG10, PELI1, PELI3, PELO, PEMT, PER2, PERP, PEX1, PEX10, PEX11G, PEX13, PEX16, PEX3, PEX5, PFAS, PFDN1, PFDN4, PFKFB3,
PFKFB4, PFKL, PFKM, PFN2, PGAM1, PGAM5, PGAP1, PGAP2, PGBD3, PGCKA1, PGK1, PGLS, PGLYRP2, PGM2, PGPEP1, PHACTR1, PHACTR4, PHAX, PHB1, PHC1, PHC3, PHF1, PHF11, PHF12, PHF14,
PHF19, PHF20, PHF21A, PHF23, PHF3, PHF5A, PHF6, PHF7, PHF8, PHIP, PHKG1, PHLDA1, PHLDB1, PHLDB3, PHLPP1, PHOSPHO1, PHOSPHO2, PHTF2, PHYH, PIAS1, PIERCE1, PIEZO1, PIEZO2, PIGC, PIGF,
PIGH, PIGM, PIGO, PIGP, PIGQ, PIGT, PIGW, PIGZ, PIH1D1, PIK3AP1, PIK3CA, PIK3IP1, PIK3R1, PIK3R2, PIK3R5, PIKFYVE, PILRA, PIM1, PIN4, PINK1, PIP5K1A, PIP5K1B, PIP5K1C, PIP5KL1, PIPOX,
PIR, PITPNB, PITPNC1, PITPNM1, PITPNM3, PITX1, PKD1L2, PKD2, PKDCC, PKHD1, PKHD1L1, PKIA, PKIB, PKMYT1, PKN1, PKN2, PKN3, PKNOX2, PKP3, PKP4, PLA2G4A, PLA2G4C, PLA2G4D, PLA2G6, PLAA,
PLAAT1, PLAAT4, PLAC1, PLAC8, PLAC9, PLAGL2, PLBD2, PLCB1, PLCB2, PLCB3, PLCD1, PLCD3, PLCG1, PLCG2, PLCL2, PLD3, PLEC, PLEKHA2, PLEKHA4, PLEKHA5, PLEKHA6, PLEKHA7, PLEKHB2, PLEKHG2, PLEKHG4,
PLEKHG5, PLEKHG6, PLEKHH1, PLEKHH3, PLEKHJ1, PLGRKT, PLIN3, PLK1, PLK2, PLK3, PLK4, PLK5, PLOD3, PLP1, PLPP3, PLPP6, PLRG1, PLS1, PLSCR4, PLXDC1, PLXNB1, PLXNB3, PLXND1, PMFBP1, PMP22,
PMPCB, PMS1, PNCK, PNISR, PNKP, PNMA8B, PNN, PNPLA1, PNPLA6, PNPLA8, PNRC2, POC1B, POC1B-GALNT4, PODNL1, POFUT1, POFUT2, POFUT3, POGK, POGLUT1, POGLUT3, POLA1, POLA2, POLD1, POLD3, POLD4,
POLDIP3, POLE, POLE4, POLG, POLG2, POLH, POLI, POLM, POLN, POLQ, POLR1A, POLR1F, POLR1G, POLR2A, POLR2C, POLR2D, POLR2F, POLR2G, POLR2H, POLR2I, POLR2J, POLR2J2, POLR2J3, POLR3A, POLR3B,
POLR3E, POLR3F, POLR3G, POLRMT, POM121, POM121C, POM121L2, POMGNT1, POMK, POMP, POMT1, POMT2, PON3, POP1, POP4, POP7, POR, PORCN, POU2AF1, POU2AF3, POU2F1, POU2F2, POU2F3, POU6F1, POU6F2,
PPA2, PPAN, PPARD, PPAT, PPCDC, PPFIA1, PPFIA3, PPFIBP2, PPHLN1, PPIA, PPIB, PPID, PPIF, PPIL4, PPIL6, PPM1D, PPM1F, PPM1H, PPM1J, PPM1K, PPM1L, PPME1, PPOX, PPP1CA, PPP1CB,
PPP1R10, PPP1R11, PPP1R12A, PPP1R12B, PPP1R12C, PPP1R13B, PPP1R13L, PPP1R18, PPP1R1C, PPP1R2, PPP1R21, PPP1R26, PPP1R3B, PPP1R3C, PPP1R3E, PPP1R42, PPP1R7, PPP1R8, PPP1R9A, PPP2CA, PPP2CB, PPP2R1A, PPP2R2A, PPP2R2C, PPP2R3A,
PPP2R3B, PPP2R5A, PPP3CB, PPP3CC, PPP3R1, PPP4R1, PPP4R3A, PPP5C, PPP6C, PPP6R1, PPP6R2, PPP6R3, PPRC1, PPT2, PPTC7, PRADC1, PRAME, PRC1, PRCC, PRCP, PRDM11, PRDM16, PRDM4, PRDM8, PRDM9,
PRDX2, PRDX5, PREB, PRELID2, PREP, PREX1, PRICKLE1, PRICKLE2, PRICKLE3, PRICKLE4, PRIM2, PRIMA1, PRIMPOL, PRKAA1, PRKAB1, PRKAB2, PRKACA, PRKAG1, PRKAG2, PRKAR2A, PRKCB, PRKCE, PRKCH, PRKCI, PRKCQ,
PRKCSH, PRKCZ, PRKRIP1, PRLR, PRMT1, PRMT2, PRMT2IP, PRMT3, PRMT5, PRMT9, PRNT, PROB1, PROKR1, PROSER1, PROX1, PRPF18, PRPF19, PRPF39, PRPF4, PRPF40A, PRPF40B, PRPF6, PRPH, PRPSAP1, PRR18,
PRR23B, PRR29, PRR36, PRR5L, PRRC2B, PRRC2C, PRRT1, PRSS12, PRSS16, PRSS21, PRSS23, PRSS27, PRSS35, PRSS41, PRSS48, PRSS50, PRSS51, PRSS56, PRUNE1, PRXL2B, PSCA, PSD, PSD3, PSEN2, PSENEN,
PSG11, PSG4, PSG6, PSG8, PSKH2, PSMA1, PSMA2, PSMA4, PSMB1, PSMB10, PSMB3, PSMB4, PSMB5, PSMB7, PSMB8, PSMB9, PSMC3IP, PSMC4, PSMC5, PSMD1, PSMD11, PSMD13, PSMD14, PSMD2, PSMD3,
PSMD6, PSMD8, PSMD9, PSME3, PSMG2, PSORS1C1, PSPC1, PSPH, PSRC1, PSTK, PSTPIP1, PTBP3, PTCD3, PTCH1, PTDSS1, PTGER1, PTGES2, PTGES3, PTGES3L, PTGR1, PTGS2, PTHLH, PTK2, PTK2B, PTK6,
PTK7, PTMA, PTP4A1, PTP4A2, PTPA, PTPN14, PTPN18, PTPN3, PTPN4, PTPN6, PTPN7, PTPN9, PTPRA, PTPRE, PTPRF, PTPRK, PTPRO, PTPRU, PTRHD1, PTTG1IP, PUDP, PUF60, PUM3, PURA, PURG,
PUS10, PUS3, PUS7L, PUSL1, PVRIG, PWP1, PWWP3A, PXDC1, PXK, PXMP2, PXN, PXYLP1, PYCR3, PYGB, PYM1, PYROXD1, QDPR, QKI, QPCT, QPCTL, QRICH1, QSOX1, R3HCC1, R3HDM1, R3HDM2,
RAB10, RAB11A, RAB11B, RAB11FIP1, RAB11FIP3, RAB11FIP5, RAB12, RAB13, RAB14, RAB17, RAB18, RAB1A, RAB1B, RAB23, RAB26, RAB27A, RAB2B, RAB30, RAB32, RAB33B, RAB35, RAB37, RAB3D, RAB3IL1, RAB3IP,
RAB40C, RAB4A, RAB5B, RAB5IF, RAB6A, RAB7A, RAB8A, RAB8B, RABAC1, RABEP1, RABGAP1, RABGAP1L, RABGEF1, RABGGTA, RABGGTB, RABIF, RAC3, RACGAP1, RACK1, RAD1, RAD18, RAD21, RAD50, RAD51, RAD51C,
RAD51D, RAD52, RAD54B, RAD54L, RAD9A, RADIL, RADX, RAE1, RAET1E, RAF1, RAG1, RAI1, RALB, RALBP1, RALGAPA1, RALGAPB, RALGDS, RALYL, RAMP1, RAN, RANBP17, RANBP2, RANBP3, RANBP9, RAP1A,
RAP1B, RAP1GAP, RAP2C, RAPGEF1, RAPGEF3, RAPGEF6, RARA, RARG, RARS1, RASAL1, RASAL3, RASD1, RASGEF1B, RASGEF1C, RASGRF1, RASGRF2, RASGRP2, RASGRP3, RASL11A, RASSF3, RASSF4, RASSF5, RAVER2, RB1CC1, RBAK,
RBAK-RBAKDN, RBBP5, RBBP6, RBBP7, RBCK1, RBFOX2, RBIS, RBM12, RBM12B, RBM15, RBM15B, RBM17, RBM18, RBM19, RBM22, RBM23, RBM24, RBM28, RBM3, RBM39, RBM45, RBM47, RBM48, RBM4B, RBM7,
RBM8A, RBMS1, RBMS3, RBMX2, RBMXL1, RBPJ, RBPJL, RBPMS, RBX1, RCAN2, RCBTB2, RCC1, RCCD1, RCL1, RCN2, RCOR1, RCOR2, RCOR3, RCVRN, RDH10, RDH13, RDH14, RDH5, RDM1, RECQL5,
REEP5, REG4, REL, RELA, RELN, RELT, REPS1, RER1, RERE, RERG, RERGL, REST, RETREG3, REV1, REV3L, REX1BD, REXO1, REXO2, REXO4, REXO5, RFC4, RFESD, RFFL, RFK, RFPL2,
RFX2, RFX3, RFXANK, RFXAP, RGCC, RGL1, RGL2, RGMB, RGPD8, RGR, RGS10, RGS14, RGS20, RGS22, RGS3, RGS4, RGS5, RGS6, RGS9, RHBDD1, RHBDD3, RHBDF1, RHBDF2, RHCE, RHOA,
RHOBTB3, RHOC, RHOF, RHOG, RHOQ, RHOT1, RHOT2, RHOU, RHPN1, RICTOR, RIDA, RIF1, RIGI, RILP, RIMBP3, RIMS3, RIN1, RING1, RINL, RINT1, RIOK2, RIOX2, RIPK1, RIPOR1, RIPOR2,
RIT1, RLF, RMC1, RMDN1, RMI2, RMND1, RMND5A, RNASEH2A, RNASET2, RND1, RND2, RND3, RNF11, RNF111, RNF121, RNF123, RNF128, RNF130, RNF139, RNF14, RNF141, RNF144A, RNF145, RNF146, RNF149,
RNF150, RNF152, RNF157, RNF166, RNF187, RNF19B, RNF207, RNF214, RNF215, RNF216, RNF220, RNF32, RNF34, RNF39, RNF41, RNF43, RNF7, RNFT1, RNFT2, RNLS, RNPEP, RNPS1, RO60, ROBO1, ROBO2,
ROBO3, ROM1, ROMO1, ROPN1L, ROR1, ROR2, RP9, RPA2, RPA3, RPAP2, RPAP3, RPGR, RPGRIP1, RPH3AL, RPIA, RPL10, RPL10A, RPL11, RPL13A, RPL14, RPL15, RPL18, RPL18A, RPL19, RPL21,
RPL22, RPL22L1, RPL23, RPL26, RPL26L1, RPL27, RPL27A, RPL3, RPL32, RPL34, RPL35, RPL36, RPL36A, RPL36A-HNRNPH2, RPL37A, RPL38, RPL39L, RPL4, RPL5, RPL7, RPL7A, RPL7L1, RPL8, RPL9, RPLP0,
RPLP2, RPN1, RPN2, RPP14, RPP21, RPP25L, RPP30, RPP38, RPP40, RPRM, RPS12, RPS13, RPS14, RPS15, RPS16, RPS17, RPS19, RPS20, RPS24, RPS26, RPS27L, RPS28, RPS29, RPS3A, RPS4X,
RPS5, RPS6KA1, RPS6KA2, RPS6KA4, RPS6KB1, RPS7, RPS9, RPSA, RPTOR, RPUSD1, RPUSD4, RRAD, RRAGA, RRBP1, RREB1, RRM1, RRM2, RRM2B, RRP1, RRP12, RRP1B, RRP7A, RRP8, RRP9, RRS1,
RSAD1, RSBN1, RSBN1L, RSF1, RSL1D1, RSL24D1, RSPH14, RSPH3, RSPH4A, RSPO2, RSRC1, RSRC2, RSRP1, RSU1, RTBDN, RTCA, RTCB, RTF1, RTF2, RTL10, RTL9, RTN1, RTN2, RTN3, RTN4,
RTN4R, RTN4RL1, RTN4RL2, RTP3, RTRAF, RTTN, RUBCN, RUBCNL, RUFY2, RUFY3, RUFY4, RUNDC3B, RUNX1, RUNX2, RUSC1, RUSC2, RUVBL2, RWDD2B, RWDD3, RXRA, RYR2, S100A1, S100A11, S100A13, S100A14,
S100A2, S100A6, S1PR1, SAAL1, SACK1D, SACK1G, SAE1, SAFB, SAFB2, SAGE1, SALL4, SAMD10, SAMD11, SAMD13, SAMD14, SAMD4A, SAMD4B, SAMD8, SAMHD1, SAMM50, SAMTOR, SANBR, SAP25, SAP30BP, SAPCD1,
SARS1, SARS2, SART1, SAT1, SATB2, SATL1, SAXO2, SAXO5, SAXO6, SAYSD1, SBDS, SBF1, SBK2, SBNO1, SCAF11, SCAF8, SCAI, SCAMP1, SCAMP3, SCAND1, SCAP, SCARA5, SCARB1, SCARF2, SCG2,
SCGB1C2, SCGB2A1, SCGB2A2, SCGB3A1, SCLT1, SCMH1, SCML1, SCML4, SCN1A, SCN2A, SCN3A, SCN3B, SCN4B, SCN5A, SCN8A, SCNM1, SCNN1A, SCNN1G, SCO1, SCO2, SCPEP1, SCRN2, SDAD1, SDC1, SDCBP2,
SDF2, SDF2L1, SDHA, SDHAF1, SDHAF2, SDHAF3, SDHAF4, SDHB, SDHC, SDHD, SDK1, SDK2, SDR39U1, SEC14L1, SEC16A, SEC16B, SEC22B, SEC22C, SEC24B, SEC24C, SEC31A, SEC31B, SEC61B, SEC61G, SEC62,
SECISBP2L, SEH1L, SEL1L2, SEL1L3, SELENOI, SELENOM, SELENOP, SELENOT, SELENOV, SELL, SELPLG, SEM1, SEMA3B, SEMA3C, SEMA3D, SEMA3F, SEMA4B, SEMA4C, SEMA4F, SEMA4G, SEMA5B, SEMA6B, SEMA6C, SENP1, SENP2,
SENP3, SENP8, SEPSECS, SEPTIN11, SEPTIN12, SEPTIN2, SEPTIN4, SEPTIN5, SEPTIN8, SEPTIN9, SERF2, SERGEF, SERINC1, SERINC3, SERINC4, SERP1, SERPINA11, SERPINA5, SERPINA7, SERPINB1, SERPINB6, SERPINB8, SERPINE1, SERPINE2, SERPINF1,
SERTAD3, SESN1, SESN3, SETBP1, SETD1A, SETD2, SETD4, SETDB1, SETDB2, SEZ6L, SEZ6L2, SF1, SF3A2, SF3A3, SF3B1, SF3B6, SFI1, SFMBT1, SFMBT2, SFN, SFR1, SFRP4, SFRP5, SFSWAP, SFT2D1,
SFXN3, SFXN5, SGCE, SGCZ, SGF29, SGK1, SGMS1, SGPL1, SGPP1, SGSM2, SH2B1, SH2B3, SH2D5, SH2D6, SH3BGRL3, SH3BP1, SH3BP5, SH3BP5L, SH3GL1, SH3GL3, SH3GLB1, SH3GLB2, SH3KBP1, SH3PXD2A, SH3PXD2B,
SH3RF1, SH3RF2, SH3TC1, SH3YL1, SHANK2, SHARPIN, SHC1, SHC4, SHCBP1, SHH, SHLD3, SHMT2, SHOC1, SHQ1, SIAH2, SIDT2, SIGIRR, SIK2, SIK3, SIL1, SINHCAF, SIPA1, SIRAL1, SIRT4, SIRT5,
SKA1, SKA3, SKIC3, SKIL, SKP1, SLAIN2, SLAMF1, SLAMF8, SLC10A3, SLC10A7, SLC11A1, SLC11A2, SLC12A4, SLC12A6, SLC12A9, SLC13A5, SLC14A1, SLC14A2, SLC16A14, SLC16A3, SLC16A5, SLC16A9, SLC17A3, SLC17A9, SLC18B1,
SLC19A1, SLC1A4, SLC22A14, SLC22A16, SLC22A17, SLC22A23, SLC23A1, SLC23A2, SLC24A1, SLC25A1, SLC25A10, SLC25A12, SLC25A15, SLC25A19, SLC25A22, SLC25A24, SLC25A25, SLC25A30, SLC25A36, SLC25A37, SLC25A38, SLC25A40, SLC25A44, SLC25A45, SLC25A48,
SLC25A5, SLC25A51, SLC25A53, SLC25A6, SLC26A6, SLC26A8, SLC27A1, SLC27A2, SLC27A4, SLC28A1, SLC29A1, SLC29A3, SLC2A1, SLC2A11, SLC2A2, SLC2A4, SLC2A8, SLC30A5, SLC31A1, SLC31A2, SLC33A2, SLC34A1, SLC35A4, SLC35B1, SLC35B2,
SLC35B3, SLC35D1, SLC35E2A, SLC35E3, SLC35F1, SLC35F5, SLC35G1, SLC35G2, SLC36A1, SLC36A3, SLC36A4, SLC38A10, SLC38A2, SLC38A4, SLC38A5, SLC38A7, SLC39A1, SLC39A10, SLC39A11, SLC39A13, SLC39A14, SLC39A3, SLC39A6, SLC39A8, SLC3A2,
SLC40A1, SLC41A3, SLC44A1, SLC44A4, SLC45A4, SLC47A2, SLC48A1, SLC4A1AP, SLC4A2, SLC4A3, SLC4A4, SLC4A5, SLC4A8, SLC51A, SLC52A3, SLC5A10, SLC5A9, SLC60A1, SLC60A2, SLC61A1, SLC67A1-AS, SLC6A15, SLC6A4, SLC6A6, SLC6A8,
SLC75A1, SLC7A10, SLC7A2, SLC7A6, SLC7A7, SLC8A2, SLC8B1, SLC9A1, SLC9A4, SLC9A5, SLC9A6, SLC9A7, SLC9D1, SLCO3A1, SLCO4A1, SLCO5A1, SLFNL1, SLIRP, SLIT1, SLK, SLTM, SLU7, SLX4, SLX9, SMAD2,
SMAD4, SMAD5, SMAD6, SMAGP, SMAP1, SMAP2, SMARCA2, SMARCA4, SMARCA5, SMARCAD1, SMARCC1, SMARCC2, SMARCD1, SMARCD2, SMARCD3, SMC4, SMC6, SMCHD1, SMCO4, SMCP, SMG6, SMG7, SMG9, SMIM12, SMIM13,
SMIM14, SMIM22, SMIM29, SMIM5, SMIM7, SMIM8, SMPD2, SMPD4, SMTN, SMTNL2, SMURF1, SMYD3, SMYD4, SNAI1, SNAP23, SNAP47, SNAP91, SNAPC1, SNAPC4, SNAPC5, SND1, SNORC, SNRK, SNRNP40, SNRNP70,
SNRPA1, SNRPB2, SNRPC, SNRPD1, SNRPD2, SNRPE, SNRPG, SNUPN, SNW1, SNX1, SNX10, SNX11, SNX12, SNX13, SNX14, SNX15, SNX17, SNX18, SNX19, SNX33, SNX6, SNX8, SOAT1, SOBP, SOCS2,
SOCS3, SOCS4, SORBS3, SORL1, SORT1, SOS1, SOX13, SOX5, SOX6, SOX8, SOX9, SP140, SP5, SP6, SP7, SP8, SPACA5, SPACA6, SPAG1, SPAG8, SPAG9, SPART, SPAST, SPATA1, SPATA2,
SPATA20, SPATA24, SPATA2L, SPATA3, SPATA31F3, SPATA4, SPATA6L, SPATA7, SPATS2, SPATS2L, SPC24, SPCS2, SPDL1, SPECC1, SPECC1L, SPEF1, SPEF2, SPEG, SPG11, SPG21, SPG7, SPHK1, SPHK2, SPICE1, SPIDR,
SPIN1, SPINK4, SPINT1, SPINT2, SPIRE2, SPMIP4, SPMIP8, SPNS1, SPO11, SPOCD1, SPOCK1, SPOCK2, SPOP, SPPL2B, SPPL3, SPRED1, SPRED2, SPRTN, SPRY1, SPRY4, SPRYD4, SPRYD7, SPTB, SPTBN4, SPTBN5,
SPTLC1, SPTLC2, SPTLC3, SPTSSA, SPTSSB, SRC, SRCIN1, SRD5A1, SREK1, SREK1IP1, SRFBP1, SRGAP1, SRGAP3, SRP54, SRP9, SRPK2, SRPRB, SRRM2, SRRM3, SRRM5, SRSF1, SRSF10, SRSF11, SRSF3, SRSF4,
SRSF7, SRSF9, SRXN1, SS18, SSB, SSBP1, SSBP2, SSBP3, SSBP4, SSC5D, SSH2, SSNA1, SSPOP, SSR4, SSTR2, SSU72, SSUH2, SSX5, ST3GAL1, ST3GAL3, ST3GAL4, ST3GAL5, ST6GAL1, ST6GALNAC2, ST6GALNAC4,
ST7, ST8SIA1, STAB2, STAG1, STAG2, STAM2, STAP1, STAP2, STAR, STARD10, STARD4, STARD5, STARD6, STARD7, STAT1, STAT2, STAT3, STAT6, STAU2, STC2, STEAP1, STEAP1B, STIM1, STIM2, STING1,
STIP1, STK10, STK17A, STK24, STK25, STK26, STK32B, STK32C, STK33, STK4, STKLD1, STMP1, STOML1, STPG1, STRA6, STRADA, STRN, STRN4, STUB1, STUM, STX10, STX16, STX16-NPEPL1, STX1A, STX2,
STX3, STX4, STX7, STX8, STXBP3, STXBP4, STYK1, SUB1, SUDS3, SUFU, SUGCT, SUGP2, SUGT1, SULF2, SULT2B1, SULT6B1, SUMF2, SUMO2, SUN1, SUN5, SUOX, SUPT3H, SUPT5H, SUPT6H, SUPT7L,
SURF4, SV2B, SVIL, SVIP, SYCE2, SYCE3, SYCP2, SYMPK, SYN3, SYNC, SYNCRIP, SYNE1, SYNGAP1, SYNGR2, SYNGR4, SYNJ2, SYNM, SYNPR, SYNRG, SYS1, SYS1-DBNDD2, SYT12, SYT17, SYT5, SYT7,
SYT8, SYTL1, SYTL2, SYTL3, SYVN1, SZRD1, TAB1, TAB3, TACC1, TACC2, TACC3, TACR1, TADA1, TAF1, TAF10, TAF12, TAF15, TAF1B, TAF1C, TAF2, TAF4, TAF6, TAF7, TAF9, TAF9B,
TAFA2, TAFA4, TALDO1, TAMM41, TANK, TAP1, TAP2, TAPT1, TARBP1, TARDBP, TARS1, TAS1R1, TASOR2, TASP1, TATDN1, TAX1BP3, TBC1D10A, TBC1D10B, TBC1D13, TBC1D14, TBC1D20, TBC1D23, TBC1D24, TBC1D2B, TBC1D30,
TBC1D32, TBC1D4, TBC1D7, TBC1D9, TBC1D9B, TBCA, TBCB, TBCEL, TBCK, TBL2, TBP, TBX1, TBX10, TBX21, TBX3, TBX4, TBX6, TCAF2, TCAF2C, TCAIM, TCEA2, TCEANC, TCERG1, TCF12, TCF19,
TCF4, TCF7, TCF7L1, TCF7L2, TCFL5, TCHP, TCL1A, TCP11L1, TCTA, TCTN1, TCTN3, TDP1, TDP2, TDRD10, TDRD3, TDRD7, TDRP, TEAD2, TECPR2, TECR, TEDC1, TEKT4, TENM4, TENT2, TENT4A,
TENT4B, TENT5A, TERF2IP, TES, TESC, TESK1, TESPA1, TEX14, TEX19, TEX2, TEX261, TEX48, TEX53, TEX55, TF, TFAM, TFAP4, TFB2M, TFDP1, TFDP2, TFE3, TFEB, TFG, TFR2, TGFA,
TGFB1, TGFB1I1, TGFB2, TGFBI, TGFBR3, TGIF1, TGM2, TGOLN2, THADA, THAP10, THAP11, THAP12, THAP3, THAP5, THAP7, THAP8, THBS1, THEM4, THEM6, THOC1, THOC5, THOC6, THRAP3, THSD4, TIA1,
TICAM1, TIE1, TIFA, TIGD1, TIGD2, TIGD4, TIGD5, TIGD6, TIGIT, TIMCC, TIMM13, TIMM21, TIMM22, TIMM23B, TIMM29, TIMM44, TIMM50, TIMM8B, TIMM9, TINCR, TINF2, TIPARP, TIPE2, TIPIN, TIPRL,
TJAP1, TK1, TK2, TKT, TLCD1, TLCD3B, TLCD4, TLCD5, TLDC2, TLE3, TLK2, TLL2, TLN1, TLN2, TLR1, TLR10, TLR3, TLR6, TM2D3, TM4SF18, TM7SF2, TM7SF3, TM9SF2, TM9SF4, TMBIM1,
TMBIM4, TMBIM6, TMC1, TMC4, TMC5, TMC7, TMC8, TMCC2, TMCC3, TMCO4, TMCO6, TMED1, TMED2, TMED4, TMEM100, TMEM105, TMEM106A, TMEM106B, TMEM106C, TMEM108, TMEM114, TMEM115, TMEM116, TMEM117, TMEM120B,
TMEM121, TMEM123, TMEM127, TMEM131, TMEM131L, TMEM134, TMEM135, TMEM140, TMEM141, TMEM143, TMEM14A, TMEM14B, TMEM14C, TMEM161B, TMEM167B, TMEM170A, TMEM170B, TMEM177, TMEM178A, TMEM179B, TMEM18, TMEM184A, TMEM185A, TMEM185B, TMEM201,
TMEM205, TMEM208, TMEM209, TMEM216, TMEM217, TMEM220, TMEM221, TMEM222, TMEM230, TMEM232, TMEM234, TMEM237, TMEM242, TMEM248, TMEM250, TMEM255B, TMEM260, TMEM266, TMEM267, TMEM272, TMEM35B, TMEM38A, TMEM39B, TMEM41B, TMEM42,
TMEM43, TMEM44, TMEM50A, TMEM50B, TMEM51, TMEM60, TMEM62, TMEM63A, TMEM63B, TMEM65, TMEM74B, TMEM82, TMEM87A, TMEM87B, TMEM8B, TMEM91, TMEM95, TMEM97, TMF1, TMOD1, TMOD2, TMOD3, TMOD4, TMPRSS11F, TMSB10,
TMSB15A, TMSB15B, TMT1B, TMTC1, TMTC2, TMTC4, TMUB1, TMX1, TMX3, TNFAIP3, TNFAIP8, TNFRSF10A, TNFRSF10C, TNFRSF11A, TNFRSF11B, TNFRSF12A, TNFRSF14, TNFRSF18, TNFRSF19, TNFRSF1A, TNFRSF21, TNFRSF8, TNFSF13B, TNFSF8, TNK1,
TNK2, TNKS2, TNNI2, TNNI3K, TNNT1, TNNT2, TNNT3, TNPO1, TNPO2, TNPO3, TNR, TNS1, TNS2, TOE1, TOLLIP, TOM1L1, TOMM20, TOMM20L, TOMM22, TOMM40L, TOMM5, TOMM6, TOMM7, TONSL, TOP1,
TOP1MT, TOP2A, TOP2B, TOP3B, TOP6BL, TOPBP1, TOR1AIP1, TOR2A, TOR4A, TOX, TOX4, TP53, TP53BP1, TP53BP2, TP53I11, TP53I13, TP53I3, TP73, TPBG, TPCN2, TPD52, TPD52L1, TPD52L2, TPGS1, TPGS2,
TPH2, TPI1, TPK1, TPM1, TPM4, TPPP3, TPR, TPRA1, TPRN, TPST1, TPT1, TPX2, TRA2B, TRABD2A, TRABD2B, TRADD, TRAF6, TRAIP, TRAJ41, TRAJ42, TRAJ43, TRAJ49, TRAJ61, TRAM1, TRAPPC12,
TRAPPC13, TRAPPC2, TRAPPC2B, TRAPPC2L, TRAPPC3, TRAPPC5, TRAPPC6A, TRAPPC8, TRAPPC9, TRARG1, TRAV10, TRAV12-1, TRAV12-2, TRAV13-1, TRAV13-2, TRAV16, TRAV17, TRAV18, TRAV2, TRAV20, TRAV25, TRAV26-1, TRAV29DV5, TRAV3, TRAV30,
TRAV36DV7, TRAV39, TRAV40, TRAV41, TRAV5, TRAV6, TRAV8-1, TRAV8-2, TRAV8-3, TRAV8-4, TRAV8-6, TRAV8-7, TRAV9-2, TRBV13, TRBV14, TRBV2, TRBV20-1, TRBV20OR9-2, TRBV29-1, TRBV5-1, TRBV9, TREML4, TREX1, TREX2, TRGV1,
TRGV2, TRGV3, TRGV4, TRGV5, TRGV8, TRGV9, TRIB1, TRIB2, TRIB3, TRIM14, TRIM15, TRIM23, TRIM24, TRIM25, TRIM26, TRIM28, TRIM29, TRIM3, TRIM33, TRIM37, TRIM38, TRIM39, TRIM4, TRIM45, TRIM46,
TRIM47, TRIM59, TRIM61, TRIM65, TRIM7, TRIM8, TRIO, TRIP10, TRIP12, TRIP4, TRIT1, TRMO, TRMT10A, TRMT11, TRMT112, TRPA1, TRPC4, TRPC4AP, TRPM1, TRPM8, TRPS1, TRPT1, TRPV2, TRPV3, TRUB1,
TRUB2, TSACC, TSC1, TSC2, TSC22D1, TSC22D2, TSC22D3, TSC22D4, TSEN2, TSEN34, TSEN54, TSFM, TSGA10, TSHR, TSHZ1, TSHZ2, TSKU, TSLIG2, TSLIG3A, TSLIG3C, TSPAN10, TSPAN12, TSPAN17, TSPAN19, TSPAN31,
TSPAN4, TSPAN6, TSPAN7, TSPAN8, TSPAN9, TSPOAP1, TSR1, TSR2, TSSC4, TSSK3, TSTD2, TSTD3P, TTBK2, TTC13, TTC14, TTC19, TTC21B, TTC22, TTC24, TTC28, TTC32, TTC33, TTC34, TTC39A, TTC39B,
TTC5, TTC9C, TTI2, TTL, TTLL1, TTLL11, TTLL12, TTLL4, TTLL5, TTLL7, TTPAL, TTYH1, TUBA1A, TUBA1B, TUBA1C, TUBA4A, TUBB, TUBB2A, TUBB8, TUBD1, TUBG1, TUBGCP3, TUBGCP4, TUBGCP6, TUFM,
TULP3, TVP23B, TWF2, TWNK, TWSG1, TXLNA, TXLNB, TXNDC11, TXNDC9, TXNL1, TXNL4A, TXNRD1, TYK2, TYRO3, TYSND1, TYW1, TYW2, TYW3, TYW5, TZMP1, U2AF1L4, U2AF2, U2SURP, UBA1, UBA5,
UBA6, UBAC2, UBAP1, UBAP1L, UBAP2, UBAP2L, UBASH3B, UBB, UBC, UBE2D3, UBE2E1, UBE2E3, UBE2F, UBE2G1, UBE2I, UBE2J2, UBE2K, UBE2L6, UBE2M, UBE2O, UBE2Q1, UBE2R2, UBE2S, UBE2V1, UBE2Z,
UBE3A, UBE3B, UBE3C, UBE3D, UBE4A, UBE4B, UBFD1, UBIAD1, UBL7, UBN2, UBOX5, UBQLN1, UBQLN2, UBQLN4, UBR2, UBR3, UBR4, UBR7, UBTD1, UBTF, UBXN10, UBXN2A, UBXN2B, UBXN4, UBXN7,
UCHL3, UCHL5, UCK1, UCK2, UCKL1, UCN2, UFSP1, UGDH, UGGT1, UGGT2, UGP2, UGT2B15, UGT2B17, UIMC1, ULBP3, UNC119, UNC13D, UNC45A, UNC5CL, UNC93B1, UNG, UNK, UNKL, UPF1, UPF2,
UPF3A, UPK3BL1, UQCC1, UQCC2, UQCR11, UQCRB, UQCRC1, UQCRQ, URGCP, UROD, UROS, USB1, USF1, USF2, USH1G, USHBP1, USO1, USP13, USP15, USP2, USP21, USP22, USP3, USP30, USP32,
USP36, USP37, USP38, USP39, USP4, USP42, USP43, USP44, USP45, USP48, USP51, USP53, USP54, USP7, UST, UTP11, UTP15, UTP18, UTP20, UTP23, UTP25, UTP3, UTP4, UTP6, UTRN,
UTS2B, UVSSA, UXS1, VANGL1, VAPB, VARS1, VARS2, VASP, VAV1, VAV2, VAX2, VCF1, VCF2, VCPIP1, VDAC2, VDR, VEGFA, VEZT, VGF, VGLL2, VGLL4, VHL, VILL, VIPR1, VIRMA,
VIT, VKORC1, VLDLR, VMA22, VNN3P, VOPP1, VPS13A, VPS13B, VPS13C, VPS13D, VPS16, VPS18, VPS26A, VPS26B, VPS26C, VPS33A, VPS35, VPS35L, VPS36, VPS37A, VPS37D, VPS41, VPS45, VPS4A, VPS4B,
VPS51, VPS54, VPS72, VPS8, VPS9D1, VRK3, VRTN, VSIG1, VSIG10, VSIG8, VSIR, VSTM2A, VSTM2L, VSX1, VTA1, VTI1A, VTI1B, VTN, VWA7, VWCE, VWDE, VXN, WAC, WARS2, WAS,
WASF2, WASHC5, WBP2, WBP4, WDFY2, WDFY3, WDHD1, WDR12, WDR13, WDR17, WDR18, WDR19, WDR25, WDR27, WDR3, WDR33, WDR37, WDR38, WDR4, WDR41, WDR43, WDR45, WDR45B, WDR5, WDR5B,
WDR6, WDR62, WDR64, WDR7, WDR70, WDR73, WDR81, WDR82, WDR83, WDR83OS, WDR89, WDR90, WDTC1, WFDC1, WFDC2, WFDC3, WHR1, WIPF1, WIPF2, WNK4, WNT1, WNT10A, WNT10B, WNT2B, WNT5A,
WNT7A, WRAP53, WRN, WRNIP1, WSCD1, WSCD2, WT1, WWC1, WWOX, WWP1, WWP2, WWTR1, XKR9, XPNPEP1, XPO4, XPO5, XPO7, XPR1, XRCC1, XRCC2, XRCC5, XRCC6, XRRA1, XTBD1, XXYLT1,
XYLB, XYLT1, YAF2, YARS1, YARS2, YBEY, YDJC, YEATS4, YIPF2, YIPF5, YIPF6, YIPF7, YJU2, YJU2B, YLPM1, YME1L1, YTHDC1, YTHDC2, YTHDF1, YTHDF2, YTHDF3, YWHAE, YWHAG, YWHAH, YWHAZ,
ZAR1L, ZBBX, ZBED11, ZBED5, ZBED8, ZBTB11, ZBTB14, ZBTB16, ZBTB17, ZBTB20, ZBTB21, ZBTB33, ZBTB34, ZBTB35, ZBTB37, ZBTB38, ZBTB39, ZBTB4, ZBTB41, ZBTB42, ZBTB43, ZBTB45, ZBTB49, ZBTB5, ZBTB7B,
ZBTB7C, ZC2HC1C, ZC3H10, ZC3H11A, ZC3H12A, ZC3H12C, ZC3H12D, ZC3H14, ZC3H15, ZC3H3, ZC3H4, ZC3H6, ZC3H7A, ZC3H7B, ZC3H8, ZC4H2, ZCCHC24, ZCCHC4, ZCCHC7, ZCCHC8, ZCCHC9, ZCWPW1, ZCWPW2, ZDHHC1, ZDHHC11,
ZDHHC12, ZDHHC17, ZDHHC18, ZDHHC19, ZDHHC24, ZDHHC5, ZDHHC6, ZDHHC7, ZDHHC8, ZDHHC9, ZEB2, ZFAND1, ZFAND4, ZFAT, ZFHX3, ZFP14, ZFP36L1, ZFP57, ZFP62, ZFP64, ZFP69B, ZFR, ZFTRAF1, ZFX, ZFYVE1,
ZFYVE16, ZFYVE19, ZFYVE27, ZFYVE9, ZGPAT, ZGRF1, ZHX3, ZKSCAN2, ZMIZ1, ZMIZ2, ZMYM1, ZMYM2, ZMYM3, ZMYM4, ZMYND10, ZNF114, ZNF12, ZNF133, ZNF14, ZNF141, ZNF143, ZNF146, ZNF165, ZNF169, ZNF17,
ZNF174, ZNF175, ZNF177, ZNF180, ZNF182, ZNF184, ZNF185, ZNF19, ZNF20, ZNF212, ZNF213, ZNF217, ZNF219, ZNF221, ZNF224, ZNF23, ZNF232, ZNF234, ZNF236, ZNF248, ZNF25, ZNF250, ZNF251, ZNF256, ZNF268,
ZNF274, ZNF276, ZNF277, ZNF280B, ZNF280C, ZNF280D, ZNF282, ZNF285, ZNF286A, ZNF287, ZNF292, ZNF3, ZNF30, ZNF319, ZNF321P, ZNF329, ZNF335, ZNF337, ZNF33B, ZNF34, ZNF341, ZNF343, ZNF346, ZNF354A, ZNF385A,
ZNF385C, ZNF398, ZNF404, ZNF408, ZNF41, ZNF416, ZNF417, ZNF419, ZNF420, ZNF423, ZNF425, ZNF432, ZNF436, ZNF438, ZNF439, ZNF440, ZNF442, ZNF443, ZNF444, ZNF449, ZNF451, ZNF460, ZNF462, ZNF473, ZNF48,
ZNF483, ZNF487, ZNF490, ZNF491, ZNF497, ZNF511, ZNF516, ZNF526, ZNF536, ZNF540, ZNF541, ZNF544, ZNF547, ZNF548, ZNF551, ZNF554, ZNF555, ZNF559, ZNF561, ZNF565, ZNF567, ZNF568, ZNF571, ZNF572, ZNF576,
ZNF580, ZNF581, ZNF582, ZNF583, ZNF587, ZNF587B, ZNF589, ZNF592, ZNF593, ZNF594, ZNF596, ZNF607, ZNF608, ZNF610, ZNF611, ZNF613, ZNF615, ZNF616, ZNF620, ZNF627, ZNF628, ZNF638, ZNF639, ZNF644, ZNF652,
ZNF653, ZNF668, ZNF670, ZNF670-ZNF695, ZNF674, ZNF687, ZNF691, ZNF692, ZNF697, ZNF699, ZNF70, ZNF701, ZNF706, ZNF710, ZNF713, ZNF717, ZNF74, ZNF746, ZNF747, ZNF75D, ZNF761, ZNF763, ZNF765, ZNF77, ZNF775,
ZNF782, ZNF783, ZNF784, ZNF786, ZNF789, ZNF790, ZNF791, ZNF808, ZNF81, ZNF813, ZNF814, ZNF816, ZNF821, ZNF827, ZNF829, ZNF839, ZNF84, ZNF843, ZNF846, ZNF860, ZNF862, ZNF865, ZNF875, ZNG1A, ZNG1C,
ZNG1E, ZNHIT1, ZNHIT2, ZNHIT3, ZNRD2, ZNRF1, ZNRF2, ZP3, ZPR1, ZRANB2, ZRANB3, ZSCAN12, ZSCAN25, ZSCAN29, ZSCAN30, ZSCAN31, ZSCAN32, ZSCAN5A, ZSWIM4, ZSWIM7, ZW10, ZWILCH, ZWINT, ZXDC, ZYX,
ZZEF1, ZZZ3

Transcription factor: ZBTB2 (zinc finger and BTB domain containing 2)
